Organism: Danio rerio
Source: Alliance of Genome Resources disease annotations
Evidence codes: IEA electronic annotation; TAS traceable author statement

Associated genes (19):
- acta1a (actin alpha 1, skeletal muscle a): implicated via orthology, IEA based on Act88F (Dme)
- acta1b (actin alpha 1, skeletal muscle b): implicated via orthology, IEA based on Act88F (Dme)
- actc1b (actin alpha cardiac muscle 1b): implicated, TAS PMID:25931053 | implicated via orthology, IEA based on Act88F (Dme)
- acte1 (actin, epsilon 1): implicated via orthology, IEA based on Act88F (Dme)
- ankrd1a (ankyrin repeat domain 1a (cardiac muscle)): implicated via orthology, IEA based on ANKRD1 (Hsa)
- ankrd1b (ankyrin repeat domain 1b (cardiac muscle)): implicated via orthology, IEA based on ANKRD1 (Hsa)
- klhl41a (kelch like family member 41a): implicated via orthology, IEA based on Klhl41 (Mmu)
- klhl41b (kelch like family member 41b): implicated via orthology, IEA based on Klhl41 (Mmu)
- lmod3 (leiomodin 3 (fetal)): implicated, TAS PMID:25250574
- neb (nebulin): implicated, TAS (hu2849) PMID:22159874; TAS PMID:25931053; TAS (sa906) PMID:29848386; 7 more
- tnnt1 (troponin T type 1 (skeletal, slow)): implicated via orthology, IEA based on up (Dme)
- tnnt2a (troponin T type 2a (cardiac)): implicated via orthology, IEA based on up (Dme)
- tnnt2b (troponin T type 2b (cardiac)): implicated via orthology, IEA based on up (Dme)
- tnnt2c (troponin T2c, cardiac): implicated via orthology, IEA based on up (Dme)
- tnnt2d (troponin T2d, cardiac): implicated via orthology, IEA based on up (Dme)
- tnnt2e (troponin T2e, cardiac): implicated via orthology, IEA based on up (Dme)
- tnnt3a (troponin T type 3a (skeletal, fast)): implicated via orthology, IEA based on up (Dme)
- tnnt3b (troponin T type 3b (skeletal, fast)): implicated via orthology, IEA based on up (Dme)
- tpm2 (tropomyosin 2 (beta)): implicated via orthology, IEA based on TPM2 (Hsa)

Further genes annotated to more specific terms (10):
klhl40a cfl1 tpm3 mypn kbtbd13b cfl2 kbtbd13a ctns cfl1l klhl40b

Disease: nemaline myopathy
A congenital myopathy characterized by generally non-progressive muscle weakness of varying severity and problems with the tone and contraction of skeletal muscles. The muscle cells contain abnormal clumps of threadlike material called nemaline bodies.
Identifier: DOID:3191
Synonyms: nemaline body disease; nemaline myopathies; nemaline rod disease; nemaline rod myopathy; Rod Body Disease; Rod-Body Myopathies
Parent terms: is a congenital myopathy
Child terms with annotated genes: congenital myopathy 4B (1); nemaline myopathy 3 (2); nemaline myopathy 2 (1); nemaline myopathy 9 (2); nemaline myopathy 8 (2); nemaline myopathy 10 (1); nemaline myopathy 11 (1); nemaline myopathy 7 (4); nemaline myopathy 6 (2); nemaline myopathy 5 (1)
